Organism: Aspergillus nidulans FGSC A4
Source: Gene Ontology annotations
Aspect: molecular function
Evidence codes: IBA biological aspect of ancestor

Genes annotated directly: enables, IBA (5):
ANIA_00370, ANIA_01078, ANIA_02716, ANIA_06767, ANIA_10841

GO term: delta(3)-delta(2)-enoyl-CoA isomerase activity
Catalysis of the reactions: a (3Z)-enoyl-CoA = a 4-saturated (2E)-enoyl-CoA or a (3E)-enoyl-CoA = a 4-saturated (2E)-enoyl-CoA.
Identifier: GO:0004165
Synonyms: delta3-cis-delta2-trans-enoyl-CoA isomerase; delta3-delta2 enoyl-CoA isomerase activity
Parent terms: is a intramolecular oxidoreductase activity, transposing C=C bonds
